positive regulation of lipid catabolic process (GO:0050996)
Mus musculus, miEAA, GO Annotations indirect mature

microRNAs (11):
- mmu-miR-122-5p
- mmu-miR-124-3p
- mmu-miR-128-3p
- mmu-miR-143-3p
- mmu-miR-145a-5p
- mmu-miR-1904
- mmu-miR-3098-3p
- mmu-miR-425-5p
- mmu-miR-544-3p
- mmu-miR-712-5p
- mmu-miR-741-3p
